Organism: Homo sapiens
Source: Harmonizome dataset GeneSigDB Published Gene Signatures
Set type: PubMedID
Association: gene-PubMedID associations by PubMedID of publication reporting gene signature
Measurement: association by data aggregation

Genes (40):
- CEBPB (CCAAT enhancer binding protein beta)
- CIRBP (cold inducible RNA binding protein)
- COL1A1 (collagen type I alpha 1 chain)
- COL1A2 (collagen type I alpha 2 chain)
- COL3A1 (collagen type III alpha 1 chain)
- COL5A2 (collagen type V alpha 2 chain)
- CST3 (cystatin C)
- CSTB (cystatin B)
- FN1 (fibronectin 1)
- GPI (glucose-6-phosphate isomerase)
- H2AZ1 (H2A.Z variant histone 1)
- HLA-B (major histocompatibility complex, class I, B)
- HSPA8 (heat shock protein family A (Hsp70) member 8)
- JUND (JunD proto-oncogene, AP-1 transcription factor subunit)
- KRT15 (keratin 15)
- LDHB (lactate dehydrogenase B)
- LGALS1 (galectin 1)
- MGP (matrix Gla protein)
- OAZ1 (ornithine decarboxylase antizyme 1)
- PGK1 (phosphoglycerate kinase 1)
- PLP2 (proteolipid protein 2)
- PTGDS (prostaglandin D2 synthase)
- RAB31 (RAB31, member RAS oncogene family)
- RPL37 (ribosomal protein L37)
- RPLP1 (ribosomal protein lateral stalk subunit P1)
- RPS23 (ribosomal protein S23)
- RPS26 (ribosomal protein S26)
- RPS8 (ribosomal protein S8)
- S100A10 (S100 calcium binding protein A10)
- S100A11 (S100 calcium binding protein A11)
- S100A2 (S100 calcium binding protein A2)
- S100A4 (S100 calcium binding protein A4)
- SFTPD (surfactant protein D)
- SLU7 (spliceosome associated SLU7)
- SPARC (secreted protein acidic and cysteine rich)
- TAGLN (transgelin)
- TGFBI (transforming growth factor beta induced)
- TPI1 (triosephosphate isomerase 1)
- USP11 (ubiquitin specific peptidase 11)
- VIM (vimentin)

Gene list: 15930348-Table2
Study: PMID:15930348
Link: http://genesigdb.org/genesigdb/signaturedetail.jsp?signatureId=15930348-Table2
